WAY-359820
Homo sapiens, Probes & Drugs

Targets (12):
- ALDH1A1 (aldehyde dehydrogenase 1 family member A1): biochemical pActivity 4.65
- FFP: biochemical pActivity 4.4
- HPGD (15-hydroxyprostaglandin dehydrogenase): biochemical pActivity 4.6
- KDM4E (lysine demethylase 4E): biochemical pActivity 4.65
- KMT2A (lysine methyltransferase 2A): biochemical pActivity 4.9
- MAPT (microtubule associated protein tau): biochemical pActivity 4.68
- MEN1 (menin 1): biochemical pActivity 4.9
- POLB (DNA polymerase beta): biochemical pActivity 4.5
- SAE1 (SUMO1 activating enzyme subunit 1): biochemical pActivity 5.39
- TGR: biochemical pActivity 5.15
- UBA2 (ubiquitin like modifier activating enzyme 2): biochemical pActivity 5.39
- UBE2I (ubiquitin conjugating enzyme E2 I): biochemical pActivity 5.39
